GO term: receptor-receptor interaction
Species: Homo sapiens
Database: Gene Ontology annotations
Description: The aggregation, arrangement and bonding together of two or more different receptor complexes that individually undergo combination with a hormone, neurotransmitter, drug or intracellular messenger to form a higher level receptor complex. The formation of the higher level complex initiates a change in cell function.
Identifier: GO:0090722
Synonyms: hetero-receptor complex formation
Parent terms: is a signaling receptor binding
Aspect: molecular function
Evidence codes: IDA direct assay

Genes annotated directly (4):
- HTR1A (5-hydroxytryptamine receptor 1A): enables, IDA (has input FGFR1; has input 8-OH-DPAT) PMID:24157794
- FGF2 (fibroblast growth factor 2): enables, IDA (has input FGFR1; has input 8-OH-DPAT; has input HTR1A) PMID:24157794
- FGF20 (fibroblast growth factor 20): enables, IDA (has input FGFR1; has input 8-OH-DPAT; has input HTR1A) PMID:24157794
- FGFR1 (fibroblast growth factor receptor 1): enables, IDA (has input 8-OH-DPAT; has input HTR1A) PMID:24157794
